GTF2H2C
Homo sapiens, miEAA, miRTarBase mature

microRNAs (52):
hsa-miR-520e-3p, hsa-miR-508-5p, hsa-miR-342-3p, hsa-miR-8052, hsa-miR-324-3p, hsa-miR-106b-5p, hsa-miR-526b-3p, hsa-miR-1234-3p, hsa-miR-365a-5p, hsa-miR-302d-3p, hsa-miR-93-5p, hsa-miR-302c-3p, hsa-miR-520b-3p, hsa-miR-520d-3p, hsa-miR-519d-3p, hsa-miR-20a-5p, hsa-miR-3159, hsa-miR-150-5p, hsa-miR-20b-5p, hsa-miR-562, hsa-miR-4707-3p, hsa-miR-7107-5p, hsa-miR-372-3p, hsa-miR-106a-5p, hsa-miR-6747-3p,
hsa-miR-365b-5p, hsa-miR-302e, hsa-miR-520g-3p, hsa-miR-6814-5p, hsa-miR-4279, hsa-miR-18a-3p, hsa-miR-1913, hsa-miR-6778-3p, hsa-miR-3199, hsa-miR-186-3p, hsa-miR-619-5p, hsa-miR-520a-3p, hsa-miR-373-3p, hsa-miR-6727-3p, hsa-miR-4673, hsa-miR-1976, hsa-miR-302b-3p, hsa-miR-99a-5p, hsa-miR-17-5p, hsa-miR-520h, hsa-miR-30a-5p, hsa-miR-4645-5p, hsa-miR-520c-3p, hsa-miR-302a-3p, hsa-miR-4438,
hsa-miR-5697, hsa-miR-4722-3p
